Organism: Mus musculus
Source: miEAA, GO Annotations indirect mature

microRNAs (31):
mmu-let-7a-5p, mmu-miR-1192, mmu-miR-1264-3p, mmu-miR-129-5p, mmu-miR-149-5p, mmu-miR-1897-5p, mmu-miR-196a-5p, mmu-miR-200c-3p, mmu-miR-24-3p, mmu-miR-26a-5p, mmu-miR-27a-3p, mmu-miR-297a-5p, mmu-miR-324-3p, mmu-miR-33-5p, mmu-miR-338-3p, mmu-miR-338-5p, mmu-miR-344d-3p, mmu-miR-344e-3p, mmu-miR-362-5p, mmu-miR-369-3p, mmu-miR-374b-5p, mmu-miR-378b, mmu-miR-410-3p, mmu-miR-494-3p, mmu-miR-495-3p,
mmu-miR-501-5p, mmu-miR-541-5p, mmu-miR-687, mmu-miR-690, mmu-miR-758-3p, mmu-miR-9-5p

microRNA set: mesenchymal cell differentiation (GO:0048762)
